# regulation of phosphate transport

Organism: Sus scrofa
Source: Gene Ontology annotations
Aspect: biological process
Evidence codes: IEA electronic annotation

Any process that modulates the frequency, rate or extent of phosphate transport. Phosphate transport is the directed movement of phosphate into, out of or within a cell, or between cells, by means of some agent such as a transporter or pore.

Genes annotated directly (1):
- FGF23 (fibroblast growth factor 23): involved in, IEA

Further genes annotated to more specific terms (1):
SFRP4

Identifier: GO:0010966
Parent terms: is a regulation of transport
Regulates: regulates phosphate ion transport
Child terms with annotated genes: regulation of sodium-dependent phosphate transport (1)
